# lateral cell cortex

Organism: Canis lupus familiaris
Source: Gene Ontology annotations
Aspect: cellular component
Evidence codes: IEA electronic annotation

The region directly beneath the plasma membrane of the lateral portion of the cell.

Genes annotated directly (1):
- NUMA1 (nuclear mitotic apparatus protein 1): located in, IEA

Identifier: GO:0097575
Parent terms: is a cell cortex region; part of lateral part of cell
